Organism: Mus musculus
Source: Alliance of Genome Resources curated wild-type expression
Aspect: anatomical structure

Genes expressed here (93):
- Acta2 (actin alpha 2, smooth muscle, aorta): (TS25, RNA in situ)
- Actg2 (actin, gamma 2, smooth muscle, enteric): (TS25, RNA in situ)
- Aicda (activation-induced cytidine deaminase): (TS25, RNA in situ) PMID:23920106
- Amhr2 (anti-Mullerian hormone type 2 receptor): (TS25, RNA in situ)
- Apobec2 (apolipoprotein B mRNA editing enzyme, catalytic polypeptide 2): (TS25, RNA in situ) PMID:23920106
- Apobec3 (apolipoprotein B mRNA editing enzyme, catalytic polypeptide 3): (TS25, RNA in situ) PMID:23920106
- Axin2 (axin 2): (TS25, RNA in situ)
- Baz2a (bromodomain adjacent to zinc finger domain, 2A): (TS25, RNA in situ)
- Bmi1 (Bmi1 proto-oncogene, polycomb ring finger): (TS25, RNA in situ)
- Bmp2 (bone morphogenetic protein 2): (TS25, RNA in situ)
- Cd24a (CD24a antigen): (TS25, RNA in situ)
- Cd34 (CD34 antigen): (TS27, RNA in situ); (TS25, RNA in situ)
- Cd44 (CD44 antigen): (TS25, RNA in situ); (TS27, RNA in situ)
- Cdh1 (cadherin 1): (TS25, RNA in situ)
- Chd2 (chromodomain helicase DNA binding protein 2): (TS25, RNA in situ) PMID:23920106
- Crabp1 (cellular retinoic acid binding protein I): (TS25, RNA in situ)
- Ddr2 (discoidin domain receptor family, member 2): (TS25, RNA in situ)
- Dnmt1 (DNA methyltransferase 1): (TS26, RNA in situ); (TS24, RNA in situ); 3 more
- Dnmt3a (DNA methyltransferase 3A): (TS27, RNA in situ); (TS24, RNA in situ); 3 more
- Dnmt3b (DNA methyltransferase 3B): (TS25, RNA in situ) PMID:23920106; (TS25, RNA in situ); 3 more
- Eaf2 (ELL associated factor 2): (TS25, RNA in situ)
- Ebf3 (early B cell factor 3): (TS25, RNA in situ)
- Ets1 (Ets proto-oncogene 1, transcription factor): (TS25, RNA in situ)
- Etv1 (ets variant 1): (TS25, RNA in situ)
- Fgf9 (fibroblast growth factor 9): (TS25, RNA in situ)
- Foxf1 (forkhead box F1): (TS25, RNA in situ)
- Frzb (frizzled-related protein): (TS25, RNA in situ)
- Fzd7 (frizzled class receptor 7): (TS25, RNA in situ)
- Gata2 (GATA binding protein 2): (TS25, RNA in situ)
- Grhl2 (grainyhead like transcription factor 2): (TS25, RNA in situ)
- Ilf3 (interleukin enhancer binding factor 3): (TS25, RNA in situ)
- Itga3 (integrin alpha 3): (TS25, RNA in situ)
- Itga4 (integrin alpha 4): (TS25, RNA in situ)
- Itga6 (integrin alpha 6): (TS25, RNA in situ)
- Jag1 (jagged 1): (TS25, RNA in situ)
- Kdm1a (lysine (K)-specific demethylase 1A): (TS26, RNA in situ); (TS27, RNA in situ); 2 more
- Kdr (kinase insert domain protein receptor): (TS25, RNA in situ)
- Kit (Kit proto-oncogene receptor tyrosine kinase): (TS25, RNA in situ)
- Kremen1 (kringle containing transmembrane protein 1): (TS25, RNA in situ)
- Krt14 (keratin 14): (TS25, RNA in situ)
- Krt20 (keratin 20): (TS25, RNA in situ)
- Krt7 (keratin 7): (TS25, RNA in situ)
- Lef1 (lymphoid enhancer binding factor 1): (TS25, RNA in situ)
- Lrp5 (low density lipoprotein receptor-related protein 5): (TS25, RNA in situ)
- Mbd2 (methyl-CpG binding domain protein 2): (TS24, RNA in situ); (TS26, RNA in situ); 2 more
- Mbd4 (methyl-CpG binding domain protein 4): (TS25, RNA in situ) PMID:23920106
- Mif (macrophage migration inhibitory factor (glycosylation-inhibiting factor)): (TS25, RNA in situ)
- Mlh1 (mutL homolog 1): (TS25, RNA in situ) PMID:23920106
- Msh2 (mutS homolog 2): (TS25, RNA in situ) PMID:23920106
- Pdgfrb (platelet derived growth factor receptor, beta polypeptide): (TS25, RNA in situ)
- Pelo (pelota mRNA surveillance and ribosome rescue factor): (TS25, RNA in situ)
- Pms2 (PMS1 homolog2, mismatch repair system component): (TS25, RNA in situ) PMID:23920106
- Ptk2 (PTK2 protein tyrosine kinase 2): (TS25, RNA in situ)
- Rac1 (Rac family small GTPase 1): (TS25, RNA in situ)
- Rgs5 (regulator of G-protein signaling 5): (TS25, RNA in situ)
- Rnf187 (ring finger protein 187): (TS25, RNA in situ)
- Ror1 (receptor tyrosine kinase-like orphan receptor 1): (TS25, RNA in situ)
- Ror2 (receptor tyrosine kinase-like orphan receptor 2): (TS25, RNA in situ)
- Rspo4 (R-spondin 4): (TS25, RNA in situ)
- Sema3c (sema domain, immunoglobulin domain (Ig), short basic domain, secreted, (semaphorin) 3C): (TS25, RNA in situ)
- Smug1 (single-strand selective monofunctional uracil DNA glycosylase): (TS25, RNA in situ) PMID:23920106
- Snai1 (snail family zinc finger 1): (TS25, RNA in situ)
- Snai2 (snail family zinc finger 2): (TS25, RNA in situ)
- Snai3 (snail family zinc finger 3): (TS25, RNA in situ)
- Sox10 (SRY (sex determining region Y)-box 10): (TS25, RNA in situ)
- Sprr1a (small proline-rich protein 1A): (TS25, RNA in situ)
- Srd5a2 (steroid 5 alpha-reductase 2): (TS25, RNA in situ)
- Tdg (thymine DNA glycosylase): (TS25, RNA in situ) PMID:23920106
- Tet1 (tet methylcytosine dioxygenase 1): (TS25, RNA in situ) PMID:23920106
- Tet2 (tet methylcytosine dioxygenase 2): (TS25, RNA in situ) PMID:23920106
- Tet3 (tet methylcytosine dioxygenase 3): (TS25, RNA in situ) PMID:23920106
- Trp63 (transformation related protein 63): (TS26, immunohistochemistry) PMID:25968320
- Twist1 (twist basic helix-loop-helix transcription factor 1): (TS25, RNA in situ)
- Twist2 (twist basic helix-loop-helix transcription factor 2): (TS24, RNA in situ); (TS25, RNA in situ)
- Ung (uracil DNA glycosylase): (TS25, RNA in situ) PMID:23920106
- Upk1b (uroplakin 1B): (TS25, RNA in situ)
- Wdr77 (WD repeat domain 77): (TS25, RNA in situ)
- Wif1 (Wnt inhibitory factor 1): (TS25, RNA in situ)
- Wnt1 (WNT family member 1): (TS25, RNA in situ)
- Wnt10a (WNT family member 10A): (TS25, RNA in situ)
- Wnt11 (WNT family member 11): (TS25, RNA in situ)
- Wnt16 (WNT family member 16): (TS25, RNA in situ)
- Wnt2 (WNT family member 2): (TS25, RNA in situ)
- Wnt2b (wingless-type MMTV integration siteWNT): (TS25, RNA in situ)
- Wnt3a (WNT family member 3A): (TS25, RNA in situ)
- Wnt4 (WNT family member 4): (TS25, RNA in situ)
- Wnt5a (WNT family member 5A): (TS25, RNA in situ)
- Wnt5b (WNT family member 5B): (TS25, RNA in situ)
- Wnt6 (WNT family member 6): (TS25, RNA in situ)
- Wnt7b (WNT family member 7B): (TS25, RNA in situ)
- Wnt9a (WNT family member 9A): (TS25, RNA in situ)
- Wt1 (WT1 transcription factor): (TS25, RNA in situ)
- Zeb2 (zinc finger E-box binding homeobox 2): (TS25, RNA in situ)

Further genes annotated to more specific terms (7):
Ar, Ctnnb1, Esrrg, Lrp6, Sulf2, Tmprss2, Upk3a

Structure: sinovaginal bulb
The sinovaginal bulb (svb) (syn: sinus vagina, vaginal bulb, lower vagina) (TS:24-TS:27) is comprised of epithelium, lamina propria, muscle, adventita and developing vasculature. A solid epithelial cord derived from the urogenital sinus ridge, located adjacent to the dorsal epithelium of the pelvic urethra and connects the epithelium of the pelvic urethra to the epithelium of the paramesonephric duct-derived upper vagina. Part of pelvic urethra of female and part of vagina. In males, androgens stop the caudal growth of the nephric ducts. In females, the remaining cells of the nephric duct and the paramesonephric duct-derived upper vagina continue to migrate down the pelvic urethra and have fused to the sinovaginal bulb by E18 (TS:26). In newborn mice, the nonpatent, vagina is comprised of the sinovaginal bulb and PND-derived vaginal epithelium fused together. By P3, the proportion of PND-derived vaginal epithelium is larger than the proportion made up by the sinovaginal bulb and the downward migration of the upper vagina continues along the pelvic urethra. Throughout this time, the sinovaginal bulb is a solid, flat epithelial cord. The vagina reaches the perineum by P8 and opens during puberty (~P28). The entire vaginal epithelium of adult is derived from Hoxb7-Cre expressing PND and does not contain epithelia derived from the sinovaginal bulb or nephric duct epithelium. Vulvar epithelium does contain cells derived from urogenital sinus. The solid cord of the vagina canalises at the time of vaginal opening and the sinovaginal bulb becomes part of the vulvar epithelium.
Identifier: EMAPA:18999
Parent terms: part of vagina; part of pelvic urethra of female; part of lower urogenital tract of female
Child terms with annotated genes: epithelium of sinovaginal bulb (59); muscle of sinovaginal bulb (38); adventitia of sinovaginal bulb (3); vasculature of sinovaginal bulb (21); lamina propria of sinovaginal bulb (44)
